Compounds and their targets, DrugCentral
Organism: Human papillomavirus type 1a

podophyllotoxin: Regulatory protein E2 (E2; pKd 5.98; unclassified)
